# ZNF729 (zinc finger protein 729)

Organism: Homo sapiens
Source: ChEA3 tissue library, heart
Content: genes co-expressed with the factor in samples of this tissue

Co-expressed genes (300):
RP11-1281K21.2, RP11-433C9.3, RP11-119D9.4, RP13-210D15.9, LILRA4, OR2A4, ESRRAP2, RAB40AL, HMGN2P27, UGT2B7, CTD-2207L17.1, RP11-260N14.1, CTD-2313N18.7, RP11-100G15.12, OR5BA1P, RP11-15B24.3, DEFB109A, MED28P7, FAM90A26, GNRHR, GRIFIN, RP11-368J21.3, RP11-1036E20.7, MRPS6P2, GOLGA6L1,
RP11-119J18.1, PLGLA, CDH9, AC005779.2, CDIPTOSP, ATP13A5, RP11-323I15.3, RP11-834C11.7, ERICH6, SPTLC1P1, OR7E126P, PDE4DIPP4, PRYP3, ACMSD, HMGB1P35, RP11-369J21.13, TMEM61, RP11-474N8.9, RP11-401E9.3, C3orf85, RPSAP41, OR6M2P, OR52V1P, BCRP1, IGKJ2,
KRT78, UGT2A3, CH17-385C13.2, CXorf49, CXorf49B, RP11-274B21.13, HNRNPCP3, HNRNPCP2, CCDC196, AP005242.1, AC009963.3, SEPTIN7P6, RP1, RAB44, RP11-392E22.5, AL450992.6, HSFY2, RP11-402P6.13, AQP2, UGT2B10, H3P4, RNF186, AC016582.2, RPL23AP34, DPYS,
SIGLEC22P, ACSM4, RP11-403I13.9, RP11-123K3.4, CYP4A26P, RP11-69H7.2, SRD5A2, ARSLP1, NUP210P3, RBBP4P2, PPP1R2P10, CTD-2547E10.6, LY6G6E, XX-FW81066F1.2, RP5-937E21.8, RP11-402G3.5, RP3-465N24.5, XXBAC-BPG181B23.6, TSSK1B, GLUD1P2, H2BP1, HNRNPA1P7, ANTXRL, GHRHR, SAA2-SAA4,
RP11-346J10.2, GARIN4, RP11-553K23.2, RP11-213G2.1, PPP1R2P1, FAM25A, AC018804.6, FAM25BP, CYP4F2, RP11-551L14.8, OR5BK1P, CCDC179, RPS21P4, RP3-401D24.1, HCG22, BP-2171C21.2, OR6U2P, FRG2KP, KRT13, RP3-391O22.3, LRCOL1, ACSM5P1, PPP1R42, CHRM1, HSPD1P6,
CTD-2285G11.1, MIPEPP3, HMGN2P36, AC144568.4, UGT1A6, MUC5B, AMD1P1, ST13P15, RPL23AP18, PKD1L3, DMBT1, RP11-475I24.9, INHCAP, OR6C68, ACOT6, KRT6B, RP11-343C2.9, BCORP1, RPL13P6, RP11-403I13.4, FAM238A, RP11-885B4.2, AC090774.2, MGAM2, OR2A1,
KRT6A, PGBD4P3, RP3-369A17.2, PRSS51, RNASE3, ANKRD20A11P, RP11-506K19.1, AC090958.5, LGALS17A, RPL23AP2, TAT, TRPV5, BMS1P3, ULK4P2, RP11-343C2.7, RP11-330M2.4, RP11-17M15.2, OR52H2P, MUC22, KRTAP5-2, FXYD2, BMS1P7, SPINK7, MRPL35P3, AC007389.1,
RP11-353N4.5, SMIM2, ERLEC1P1, ALDH3B2, CEP164P1, RP11-340E6.1, TEX21P, PFN1P4, MEI4, RP3-511B24.5, RP11-407P15.1, DEFB109B, RP11-50E11.2, SAA4, GOLGA8M, PARP4P3, RP11-508N22.9, RP11-204M4.2, CFAP47, RBM8B, C4BPA, RP11-84A14.6, RP1-302G2.5, RP11-382B18.5, DEFB109D,
RP11-206L10.8, KRT4, RP4-614O4.11, SNX18P26, MT1DP, GS1-259H13.13, AGAP10P, SIGLEC11, F11, SMURF2P1, NUPR2, RP11-134G8.6, RP11-1221G12.2, CTD-2666L21.1, ULK4P3, AKR1C8, RP11-262H14.11, ENPP7P4, RP11-495P10.10, SFTA3, FAM86FP, NR2E3, FAM91A3P, CFAP99, RP11-403P17.5,
AC010642.2, PDZK1P1, CCDC192, AC027682.1, GJA9, KRT5, RP11-690I21.3, PFN1P3, PTMAP4, ENDOU, SEPTIN14P19, ZNF705A, AGAP13P, RP11-795F19.5, CDR1, PLGLB2, KRT6C, TRDC, CYP2G1P, KRTAP5-11, SUGT1P3, RP11-73B2.6, EEF1DP2, WEE2, TPBGL,
ENO4, PFN1P6, ZNF512, TMEM238L, LY6D, RNASE2, ANKRD18DP, RPS10P28, RP11-131M6.1, SPDYE18, AC009120.3, MKRN3, CTC-295J13.3, CLEC12B, RP13-33H18.1, MS4A15, RP11-55J15.2, BMS1P21, FAM3D, RP11-211N8.3, CH17-478G19.2, HCG27, ST3GAL1P1, REG3G, DRC11L,
HMGN2P35, SCEL, AC000095.12, AP002884.2, CT62, MRPS31P4, LILRA3, OR8T1P, AC004381.8, BPIFB9P, IL36RN, ZBTB45P1, AC213203.1, VPS11, GPR79P, ACR, NBPF7P, BMS1P22, RPL23AP87, ATP13A4, AC130709.1, TEX12, HLA-J, ATE1OSP, ACKR5
